positive regulation of synaptic transmission
Homo sapiens, miEAA, miRPathDB GO Biological process mature

microRNAs (5):
hsa-miR-146a-5p, hsa-miR-9-5p, hsa-miR-199a-3p, hsa-miR-451a, hsa-miR-199a-5p
